Organism: Danio rerio
Source: Gene Ontology annotations
Aspect: biological process
Evidence codes: IBA biological aspect of ancestor; IEA electronic annotation; IEP expression pattern; IGI genetic interaction; IMP mutant phenotype

Genes annotated directly (83):
- gne (glucosamine (UDP-N-acetyl)-2-epimerase/N-acetylmannosamine kinase): acts upstream of or within, IMP PMID:24488768
- kcnh1a (potassium voltage-gated channel subfamily H member 1a): acts upstream of or within, IMP PMID:22927438
- rpl10a (ribosomal protein L10a): acts upstream of or within, IMP PMID:31792295
- ascl1b (achaete-scute family bHLH transcription factor 1b): acts upstream of or within, IEP PMID:12524185
- atp5if1b (ATP synthase inhibitory factor subunit 1b): acts upstream of or within, IMP PMID:23135403
- grk3 (G protein-coupled receptor kinase 3): acts upstream of or within, IMP PMID:19502428
- rps4x (ribosomal protein S4 X-linked): acts upstream of or within, IMP PMID:17183665
- npc1 (Niemann-Pick disease, type C1): acts upstream of or within, IMP PMID:23010472
- opa1 (OPA1 mitochondrial dynamin like GTPase): acts upstream of or within, IMP PMID:23516612
- pdcd10b (programmed cell death 10b): acts upstream of or within, IGI with ZFIN:ZDB-MRPHLNO-101014-10 PMID:20592472; IMP PMID:20592472 | involved in, IEA
- cul2 (cullin 2): acts upstream of or within, IMP PMID:18372249
- ttpa (tocopherol (alpha) transfer protein): acts upstream of or within, IMP PMID:23077608
- lin28ab (lin-28 RNA binding posttranscriptional regulator Ab): acts upstream of or within, IMP PMID:24516585
- rps15a (ribosomal protein S15a): acts upstream of or within, IMP PMID:17183665
- rps7 (ribosomal protein S7): acts upstream of or within, IMP PMID:21550419
- atxn7 (ataxin 7): acts upstream of or within, IMP PMID:23226359
- vcp (valosin containing protein): acts upstream of or within, IMP PMID:22549779
- apela (apelin receptor early endogenous ligand): acts upstream of or within, IMP PMID:24407481
- tab2 (TGF-beta activated kinase 1 (MAP3K7) binding protein 2): acts upstream of or within, IMP PMID:20493459
- prmt8b (protein arginine methyltransferase 8b): acts upstream of or within, IMP PMID:23554853
- rplp0 (ribosomal protein, large, P0): acts upstream of or within, IMP PMID:17183665
- stra6 (signaling receptor and transporter of retinol STRA6): acts upstream of or within, IMP PMID:18316031
- tiprl (TIP41, TOR signaling pathway regulator-like (S. cerevisiae)): acts upstream of or within, IMP PMID:22841785
- paics (phosphoribosylaminoimidazole carboxylase, phosphoribosylaminoimidazole succinocarboxamide synthetase): acts upstream of or within, IMP PMID:19570845
- mtmr14 (myotubularin related protein 14): acts upstream of or within, IGI with ZFIN:ZDB-MRPHLNO-100325-3, ZFIN:ZDB-MRPHLNO-100613-1 PMID:20400459
- abcc6a (ATP binding cassette subfamily C member 6a): acts upstream of or within, IMP PMID:23702584; IMP PMID:24352041
- hip1 (huntingtin interacting protein 1): acts upstream of or within, IMP PMID:20146355
- fcho2 (FCH and mu domain containing endocytic adaptor 2): acts upstream of or within, IMP PMID:22484487
- kcnh1b (potassium voltage-gated channel subfamily H member 1b): acts upstream of or within, IMP PMID:22927438
- dio3a (iodothyronine deiodinase 3a): acts upstream of or within, IMP PMID:24467742
- ca8 (carbonic anhydrase 8 (inactive)): acts upstream of or within, IMP PMID:23087022
- agbl5 (AGBL carboxypeptidase 5): acts upstream of or within, IMP PMID:24022483
- ocrl (OCRL inositol polyphosphate-5-phosphatase): acts upstream of or within, IMP PMID:22680056
- dhx34 (DExH-box helicase 34): acts upstream of or within, IMP PMID:21227923
- igf1ra (insulin like growth factor 1a receptor): acts upstream of or within, IGI with igf1rb PMID:16705083; IMP PMID:16705083
- smg7 (SMG7 nonsense mediated mRNA decay factor): acts upstream of or within, IMP PMID:19414594
- kcnj10b (potassium inwardly rectifying channel subfamily J member 10b): acts upstream of or within, IMP PMID:23471908
- c3a.1 (complement C3a, tandem duplicate 1): acts upstream of or within, IMP PMID:24926798
- chd7 (chromodomain helicase DNA binding protein 7): acts upstream of or within, IMP PMID:23920116 | involved in, IBA
- insra (insulin receptor a): acts upstream of or within, IMP PMID:18687786
- rnf170 (ring finger protein 170): acts upstream of or within, IMP PMID:21115467
- ctnna1 (catenin alpha 1): involved in, IMP PMID:27612508
- rps8a (ribosomal protein S8a): acts upstream of or within, IMP PMID:17183665
- rab18b (RAB18B, member RAS oncogene family): acts upstream of or within, IMP PMID:21473985
- slc41a1 (solute carrier family 41 member 1): acts upstream of or within, IMP PMID:23661805
- mtm1 (myotubularin 1): acts upstream of or within, IGI with ZFIN:ZDB-MRPHLNO-100325-3, ZFIN:ZDB-MRPHLNO-100613-1 PMID:20400459
- fto (FTO alpha-ketoglutarate dependent dioxygenase): acts upstream of or within, IMP PMID:24503721
- chd2 (chromodomain helicase DNA binding protein 2): acts upstream of or within, IMP PMID:24207121
- nbas (NBAS subunit of NRZ tethering complex): acts upstream of or within, IMP PMID:21227923
- smg6 (SMG6 nonsense mediated mRNA decay factor): acts upstream of or within, IMP PMID:19414594
- myb (MYB proto-oncogene, transcription factor): acts upstream of or within, IGI with ZFIN:ZDB-GENE-081125-1 PMID:18667440; IMP PMID:18667440
- lin28b (lin-28 RNA binding posttranscriptional regulator B): acts upstream of or within, IMP PMID:24516585
- upf2 (UPF2 regulator of nonsense mediated mRNA decay): acts upstream of or within, IMP PMID:19414594
- mcu (mitochondrial calcium uniporter): acts upstream of or within, IMP PMID:23942336
- pxna (paxillin a): acts upstream of or within, IEP PMID:12925747
- susd4 (sushi domain containing 4): acts upstream of or within, IMP PMID:20348246
- upf1 (UPF1 RNA helicase and ATPase): acts upstream of or within, IMP PMID:19414594 | involved in, IMP PMID:21227923
- orc1 (origin recognition complex, subunit 1): acts upstream of or within, IMP PMID:21358633
- pcsk7 (proprotein convertase subtilisin/kexin type 7): acts upstream of or within, IMP PMID:24178295
- eef2b (eukaryotic translation elongation factor 2b): acts upstream of or within, IMP PMID:16525935
- smg5 (SMG5 nonsense mediated mRNA decay factor): acts upstream of or within, IMP PMID:19414594
- rpl24 (ribosomal protein L24): acts upstream of or within, IMP PMID:17183665
- nat8 (N-acetyltransferase 8): acts upstream of or within, IMP PMID:25123547
- rbm22 (RNA binding motif protein 22): acts upstream of or within, IMP PMID:20013661
- sumo1 (small ubiquitin like modifier 1): acts upstream of or within, IGI with ZFIN:ZDB-MRPHLNO-100415-7, ZFIN:ZDB-MRPHLNO-100415-8, ZFIN:ZDB-MRPHLNO-100415-9 PMID:19704416
- sdccag8 (SHH signaling and ciliogenesis regulator sdccag8): acts upstream of or within, IMP PMID:20835237
- slc16a2 (solute carrier family 16 member 2): acts upstream of or within, IMP PMID:23161551
- sumo3a (small ubiquitin like modifier 3a): acts upstream of or within, IGI with ZFIN:ZDB-MRPHLNO-100415-7, ZFIN:ZDB-MRPHLNO-100415-8, ZFIN:ZDB-MRPHLNO-100415-9 PMID:19704416
- tp53bp2b (tumor protein p53 binding protein, 2b): acts upstream of or within, IMP PMID:24362258
- rpl36a (ribosomal protein L36A): acts upstream of or within, IMP PMID:17183665
- ambra1b (autophagy and beclin 1 regulator 1b): acts upstream of or within, IGI with ZFIN:ZDB-MRPHLNO-140918-3, ZFIN:ZDB-MRPHLNO-140918-5 PMID:23348054; IMP PMID:23348054 | involved in, IEA
- pdcd10a (programmed cell death 10a): acts upstream of or within, IGI with ZFIN:ZDB-MRPHLNO-101014-10 PMID:20592472 | involved in, IEA
- rps3a (ribosomal protein S3A): acts upstream of or within, IMP PMID:17183665
- rpl35 (ribosomal protein L35): acts upstream of or within, IMP PMID:17183665
- mapk3 (mitogen-activated protein kinase 3): acts upstream of or within, IMP PMID:17999625
- sumo2b (small ubiquitin like modifier 2b): acts upstream of or within, IGI with ZFIN:ZDB-MRPHLNO-100415-7, ZFIN:ZDB-MRPHLNO-100415-8, ZFIN:ZDB-MRPHLNO-100415-9 PMID:19704416
- agtpbp1 (ATP/GTP binding carboxypeptidase 1): acts upstream of or within, IMP PMID:24022483
- pappab (pregnancy-associated plasma protein A, pappalysin 1b): acts upstream of or within, IMP PMID:23430244
- igf1rb (insulin like growth factor 1b receptor): acts upstream of or within, IGI with igf1ra PMID:16705083; IMP PMID:16705083
- ncoa2 (nuclear receptor coactivator 2): acts upstream of or within, IMP PMID:18295965
- ndufaf7 (NADH:ubiquinone oxidoreductase complex assembly factor 7): acts upstream of or within, IMP PMID:24838397
- ambra1a (autophagy and beclin 1 regulator 1a): acts upstream of or within, IGI with ZFIN:ZDB-MRPHLNO-140918-3, ZFIN:ZDB-MRPHLNO-140918-5 PMID:23348054; IMP PMID:23348054 | involved in, IEA
- bcl2l16 (BCL2 like 16): acts upstream of or within, IMP PMID:23942336

Genes annotated directly: involved in, IEA (6):
- dla (deltaA)
- dld (deltaD)
- dlx1a (distal-less homeobox 1a)
- dlx4a (distal-less homeobox 4a)
- dlx4b (distal-less homeobox 4b)
- dlx6a (distal-less homeobox 6a)

Further genes annotated to more specific terms (285):
adarb1a, alcama, alx1, alx3, apc, arhgef19, arl13b, axin1, barx1, bbs4, bbs9, bcl2l10, bcl9, bcor, bicra, caspa, ccdc80, ccdc85b, ccdc88c, cdc42se1, cdh1, cdh13, cdh15, cdh2, cdh28,
cdh30, cdh31, cdx4, celsr1a, celsr1b, chd5, chrd, chuk, cmn, cnbpa, cnpy1, crim1, crispld2, cyp26a1, cyp26b1, dcaf7, disp1, dlc, dlx2a, dlx2b, dlx3b, dlx5a, dnmt3bb.2, ece1, edaradd,
ednrab, efna5b, efnb2a, egr1, eif3ea, en2a, en2b, ep300b, epha3, ephb4b, erbb3b, esf1, esr1, esr2b, evx1, faf1, fam20b, fam50a, fgf3, fgf8a, fgf8b, fn1a, foxa2, foxc1a, foxe1,
foxh1, foxl2b, fras1, fsta, fxr1, gata3, gdf6a, gfpt1, gja1b, gli1, gnptab, gper1, grhl2a, grhl3, gria2a, hacl2, hand2, hcfc1b, hdac1, hdac4, her11, her7, hmgcrb, hmgcs1, hoxa11a,
hoxa11b, hoxa3a, hoxa4a, hoxa9a, hoxa9b, hoxb1b, hoxb3a, hoxb4a, hoxb9a, hoxc11a, hoxc3a, hoxc4a, hoxc9a, hoxd11a, hoxd3a, hoxd4a, hoxd9a, htt, irf6, irx5a, itga8, itpr3, kat6a, kbtbd8, kctd1,
kctd15a, kctd15b, kdm2bb, kdm6a, kif22, klhl12, kmt2d, kras, ldb3a, lef1, leo1, lmx1bb, lrp5, mab21l2, macc1, mapk14a, med12, med14, mef2aa, meis1b, meis2a, mia2, mia3, mib1, mmachc,
msx1b, myh10, myh9b, myhz1.1, naa35, naa50, ndnf, neo1a, neurod4, nin, nipbla, nipblb, nkd1, nkx2-5, nkx2.2a, nkx3-2, nog3, notch1a, notum1a, nr1h3, nr6a1a, nr6a1b, nsd2, otx2a, otx2b,
pak1, pals1a, pard3aa, pard3ab, pax1a, pax1b, pcdh19, pcgf1, pcsk9, pdgfra, pdgfrb, pdlim7, pef1, phactr4a, phactr4b, phf8, pitx2, pkdccb, pkn2a, pknox1.2, plcb3, pls3, plxna3, polr1a, polr1d,
ponzr1, pou5f3, ppp2r3a, prdm5, prickle1b, prkci, prrc1, ptpn21, ptprub, pygo2, rad21a, rap1ab, rap1b, rapgef1a, rarab, rarga, rbck1, rbm24a, rbm24b, ripply1, ripply2, rnf152, rnf2, rpl13, runx3,
ryr1a, ryr2a, ryr3, s1pr2, sall1a, sap130a, sap130b, scfd1, scrib, scube2, sec23a, sec23b, sec24d, sema3d, sfpq, sharpin, shha, shhb, shrprbck1r, si:busm1-71b9.3, si:dkey-30c15.12, slc7a6os, smad5, smchd1, smo,
smoc2, sox19b, sphk2, spns2, sulf2a, sulf2b, supt6h, tbx1, tbx2a, tbx6, tbxta, tcf7, tcf7l1a, tcf7l1b, tcf7l2, tdgf1, tfap2a, tfec, tln1, tshz2, ucmab, vangl2, vaspb, vdrb, wars1,
wls, wnt1, wnt10b, wnt11f2, wnt16, wnt4, wnt5b, wnt8a, zeb2a, zmp:0000000625

GO term: chordate embryonic development
The process whose specific outcome is the progression of the embryo over time, from zygote formation through a stage including a notochord and neural tube until birth or egg hatching.
Identifier: GO:0043009
Parent terms: is a embryo development ending in birth or egg hatching
Child terms with annotated genes: somitogenesis (60); neural plate development (8); neural crest formation (10); neural tube development (86); embryonic skeletal system development (160); pharyngeal system development (20)
